Organism: Mus musculus
Source: Gene Ontology annotations
Aspect: molecular function
Evidence codes: IDA direct assay; IEA electronic annotation; ISO sequence orthology

Genes annotated directly (1):
- Dhx9 (DExH-box helicase 9): enables, IDA PMID:28355180; IEA; ISO

Genes annotated directly: enables, ISO (4):
Hnrnpa2b1 Ireb2 Mbnl1 Ptbp1

GO term: regulatory region RNA binding
Binding to a RNA region that regulates a nucleic acid-based process. Such processes include transcription, DNA replication, and DNA repair.
Identifier: GO:0001069
Parent terms: is a transcription regulatory region nucleic acid binding; is a RNA binding
